[11C]MMP
Homo sapiens, Probes & Drugs

Targets (19):
- ADRA1A (adrenoceptor alpha 1A): biochemical pActivity 8.17
- ADRA1B (adrenoceptor alpha 1B): biochemical pActivity 8.17
- ADRA1D (adrenoceptor alpha 1D): biochemical pActivity 8.17
- ADRA2A (adrenoceptor alpha 2A): biochemical pActivity 7.02
- ADRA2B (adrenoceptor alpha 2B): biochemical pActivity 6.62
- ADRA2C (adrenoceptor alpha 2C): biochemical pActivity 7.82
- AP3S2 (adaptor related protein complex 3 subunit sigma 2): biochemical pActivity 6.91
- AP4S1 (adaptor related protein complex 4 subunit sigma 1): biochemical pActivity 7.23
- DRD4 (dopamine receptor D4): biochemical pActivity 7.68
- HRH1 (histamine receptor H1): biochemical pActivity 5.99
- HRH2 (histamine receptor H2): biochemical pActivity 5.67
- HTR1A (5-hydroxytryptamine receptor 1A): biochemical pActivity 9.82; cellular pActivity 10.0
- HTR1B (5-hydroxytryptamine receptor 1B): biochemical pActivity 6.19
- HTR1D (5-hydroxytryptamine receptor 1D): biochemical pActivity 7.05
- HTR2A (5-hydroxytryptamine receptor 2A): biochemical pActivity 5.3
- HTR2B (5-hydroxytryptamine receptor 2B): biochemical pActivity 7.13
- HTR7 (5-hydroxytryptamine receptor 7): biochemical pActivity 7.89
- SIGMAR1 (sigma receptor chaperone 1): biochemical pActivity 7.23
- SLC22A1 (solute carrier family 22 member 1): biochemical pActivity 8.17
